Organism: Homo sapiens
Source: Enrichr library DepMap CRISPR GeneDependency CellLines 2023
Set type: genes whose CRISPR knockout reduces the fitness of a cancer cell line
Resource: https://depmap.org/

Genes (329):
CYB5R4, KMT2D, TSPYL5, BARD1, IRS2, KCTD10, POLR1D, DPM2, SP2, SVBP, ADSS2, CDK5RAP3, MPRIP, ARID3B, PRB2, RIC8A, COASY, KRAS, UBE2H, DTX2, OR7G2, ATP2B1, OST4, MGAT1, RBM33,
SLC25A28, EIF5B, SLC25A5, PDPR, SEPTIN9, CXXC1, WDR26, ZNRD2, VPS4B, PKN2, ZNF91, WWTR1, AGAP9, EMC4, RSU1, FOSL1, CTDNEP1, MARCHF5, RUNX1, SPTSSA, SLC25A38, PCNX3, GJA3, PAK2, ATP6V0A1,
TYRO3, RANBP1, SPATA31A7, CCDC144A, ATXN10, CLPP, NR2C2AP, ETS1, DIDO1, PRCC, IRF2BP2, RAF1, JUNB, SHOC2, KRTAP10-9, PSMG1, KRT18, CWC25, MBTPS2, EFR3A, FOXO3, NFRKB, SLX4, H3C11, CBFB,
PDS5B, MED7, ZBTB7A, OR8A1, FCHO2, MLX, RCOR2, POLE4, BTAF1, SLC39A10, SLC11A2, KLHL11, SCAF1, GOLGA8N, SET, TEN1, NAA35, BCAR1, GRHL2, MED24, BRCA1, CTC1, TPRKB, E2F1, TFAP4,
LENG1, VCL, ILK, DOCK5, SPRING1, BET1, ANKRD17, TSEN34, TEAD1, LRRC37B, LCE1B, RAB10, HDAC7, MED23, VEZF1, KLF16, RGPD4, FOXK1, MYL6, SLMAP, GPI, ITGA3, PNISR, SNRNP48, PPP6R3,
PXN, VMA21, NCOA4, BRAP, CENPP, UBA6, CAMLG, F11R, TMSB10, UFM1, SLC3A2, ITGB1, LLPH, ENO1, CNN2, PDCL3, SPPL3, C9orf78, NSMCE2, AKIRIN1, DUXA, ATXN7L3, MYBL1, HNF1B, ARID1B,
ARHGEF7, SFTA2, ORC3, CIT, HK2, CLPX, LIN54, CFDP1, CCNC, TSC1, CEPT1, CIMAP3, STN1, NRDC, RFWD3, GOLGA8R, TAX1BP3, ATP6V0E1, ADAT3, NSMCE1, TADA2A, SREBF1, ZZZ3, RBM18, MT1G,
METTL15, PFAS, CTNNA1, CSNK2A1, TGFBRAP1, EHBP1L1, NCKAP1, SP1, DRAP1, ZFP36L1, PICALM, EGFR, ARID2, TIPARP, RABIF, RELA, CDK6, OR4N2, ARHGAP29, KLF5, CNOT2, VPS53, AQP7, KIF14, COG4,
TUBG2, IMPDH2, STX4, TLN1, MED16, EXOC2, MAEA, KLF3, GET1, POTEH, OR1E2, RHOA, HSBP1, MPHOSPH6, RNF40, FASN, EAF1, UTP14A, C18ORF21, CA5A, SHC1, RBSN, IGLON5, USP17L13, ACSL3,
UFC1, AUP1, KRTAP5-3, NUP58, FAF2, CHTF8, TBL1XR1, PSME3, RGP1, NISCH, OR10A4, OR4C46, PRRC2A, CERS2, ZNF273, EMC1, AMY2A, CDK8, KAT7, VCF2, CD151, UFL1, YEATS2, EXOC7, ZNHIT1,
DHX35, ZNF217, ALDOC, SRSF9, RAB18, TNPO1, DUSP10, CNOT7, XRCC2, TIPRL, CRK, ACACA, VPS4A, NSMCE4A, RAB6A, MYBL2, PARD6B, C1QTNF9B, RASGRP2, MED15, WAC, DDA1, HUS1, HNRNPA1L2, TUBB4B,
ATMIN, CHTF18, IGF1R, CSDE1, PRAMEF18, EDC4, PRPS1, RAB5C, WDR73, ANKRD49, FGFR1OP2, DNLZ, KRTAP5-1, RBM12, CMIP, PTBP1, PPP6C, EXOC8, PDS5A, PTK2, KRTAP4-3, PDCL, GIT2, UBE2V1, STXBP3,
IGF2BP2, GRK2, BRAT1, RMI2, EPS8L2, DDX1, AGPAT2, GON4L, BAP1, ABI1, LGALS9B, ODR4, WASF2, IPO5, STARD7, SOX9, HSP90AA1, NACC1, MT2A, MTF1, UBA5, VPS52, CDC25A, LRRC37A2, POLE3,
CYB5B, HNRNPF, MARK2, LSM14A

Gene list: JOPACA-1
